Faxonius virilis: curated Gene Ontology annotations
Source: UniProt-GOA
Evidence codes: ISS sequence or structural similarity

plasma membrane (cellular component, GO:0005886)
- RHO (Rhodopsin): located in, ISS
